Organism: Homo sapiens
Source: Enrichr library Virus-Host PPI P-HIPSTer 2020
Set type: human proteins that interact, or are predicted to interact, with a virus or viral protein
Resource: http://phipster.org/

Genes (22):
- EGFR (epidermal growth factor receptor)
- SQSTM1 (sequestosome 1)
- UBC (ubiquitin C)
- VARS1 (valyl-tRNA synthetase 1)
- RBL2 (RB transcriptional corepressor like 2)
- UBD (ubiquitin like modifier D)
- GRB2 (growth factor receptor bound protein 2)
- SUMO2 (small ubiquitin like modifier 2)
- SMAD3 (SMAD family member 3)
- RB1 (RB transcriptional corepressor 1)
- SRC (SRC proto-oncogene, non-receptor tyrosine kinase)
- MSN (moesin)
- ELAVL1 (ELAV like RNA binding protein 1)
- RAD23B (RAD23 nucleotide excision repair protein B)
- ITGA4 (integrin subunit alpha 4)
- EZR (ezrin)
- SUMO1 (small ubiquitin like modifier 1)
- STAT3 (signal transducer and activator of transcription 3)
- STAT1 (signal transducer and activator of transcription 1)
- BRCA1 (BRCA1 DNA repair associated)
- FN1 (fibronectin 1)
- RBL1 (RB transcriptional corepressor like 1)

Gene list: Human papillomavirus 120 putative E7 protein (gene: E7)
